Organism: Mus musculus
Source: MSigDB 2026.2.Mm, GO biological process

Members (18):
Arf1, Arf5, Atp10b, Chmp1a, Chmp1b, Chmp1b2, Chmp2a, Chmp2b, Chmp3, Chmp4b, Chmp4c, Chmp5, Chmp6, Chmp7, Osbpl10, Osbpl11, Osbpl9, Rufy4

Gene set: GOBP_LYSOSOMAL_MEMBRANE_ORGANIZATION
lysosomal membrane organization
Exact source: GO:0097212
